Organism: Homo sapiens
Source: miEAA, MirGeneDB node family precursor

microRNAs (59):
- hsa-mir-3180-1
- hsa-mir-1269a
- hsa-mir-4424
- hsa-mir-585
- hsa-mir-1294
- hsa-mir-4661
- hsa-mir-4731
- hsa-mir-580
- hsa-mir-3187
- hsa-mir-3194
- hsa-mir-5683
- hsa-mir-3611
- hsa-mir-3180-2
- hsa-mir-4662b
- hsa-mir-629
- hsa-mir-3126
- hsa-mir-1913
- hsa-mir-5581
- hsa-mir-3924
- hsa-mir-561
- hsa-mir-1266
- hsa-mir-3174
- hsa-mir-3944
- hsa-mir-1278
- hsa-mir-1270
- hsa-mir-1295b
- hsa-mir-3138
- hsa-mir-1910
- hsa-mir-5687
- hsa-mir-3690-1
- hsa-mir-3127
- hsa-mir-2116
- hsa-mir-1286
- hsa-mir-616
- hsa-mir-7854
- hsa-mir-3663
- hsa-mir-3909
- hsa-mir-3136
- hsa-mir-4664
- hsa-mir-2115
- hsa-mir-3622a
- hsa-mir-3144
- hsa-mir-2276
- hsa-mir-1287
- hsa-mir-5579
- hsa-mir-5586
- hsa-mir-3180-3
- hsa-mir-1914
- hsa-mir-556
- hsa-mir-1908
- hsa-mir-2467
- hsa-mir-1252
- hsa-mir-766
- hsa-mir-1276
- hsa-mir-552
- hsa-mir-4637
- hsa-mir-3619
- hsa-mir-7151
- hsa-mir-3942

microRNA set: H. sapiens
